# sodium:potassium-exchanging ATPase complex

Organism: Danio rerio
Source: Gene Ontology annotations
Aspect: cellular component
Evidence codes: IBA biological aspect of ancestor; IEA electronic annotation

Sodium:potassium-exchanging ATPases are tetrameric proteins, consisting of two large alpha subunits and two smaller beta subunits. The alpha subunits bear the active site and penetrate the membrane, while the beta subunits carry oligosaccharide groups and face the cell exterior.

Genes annotated directly (2):
- atp1b2a (ATPase Na+/K+ transporting subunit beta 2a): part of, IEA; IBA
- atp1b4 (ATPase Na+/K+ transporting family member beta 4): part of, IEA

Identifier: GO:0005890
Synonyms: sodium/potassium-exchanging ATPase complex
Parent terms: is a cation-transporting ATPase complex; is a plasma membrane protein complex
